Cardiotoxicity
Mus musculus, Rat Genome Database disease ontology annotations

Damage to the heart or its function secondary to exposure to toxic substances such as drugs used in CHEMOTHERAPY; IMMUNOTHERAPY; or RADIATION.

Identifier: DOID:9002371
Synonyms: Cardiac Toxicities; Cardiac Toxicity; Cardiotoxicities
Parent terms: is a Radiation Injuries; is a Pathologic Processes; is a Drug-Related Side Effects and Adverse Reactions
Child terms with annotated genes: Anthracycline-induced Cardiotoxicity (4)
Evidence codes: EXP inferred from experiment; IEP expression pattern; IMP mutant phenotype; ISO sequence orthology

Genes annotated directly (33):
- Acacb (acetyl-Coenzyme A carboxylase beta): ISO PMID:30644033
- Agt (angiotensinogen): ISO from CTD PMID:33676887
- Bach1 (BTB and CNC homology 1, basic leucine zipper transcription factor 1): ISO from CTD PMID:38573338
- Bche (butyrylcholinesterase): ISO from CTD PMID:26145887
- Bmp2 (bone morphogenetic protein 2): ISO from CTD PMID:29800642
- Cat (catalase): ISO from CTD PMID:35792220
- Ccl2 (C-C motif chemokine ligand 2): ISO from CTD PMID:29959987
- Cpt1a (carnitine palmitoyltransferase 1a, liver): ISO PMID:30644033
- Csf1 (colony stimulating factor 1 (macrophage)): ISO from CTD PMID:32068018
- Cxcl15 (C-X-C motif chemokine ligand 15): ISO from CTD PMID:29959987
- Fas (Fas cell surface death receptor): ISO from CTD PMID:34713381
- Fasl (Fas ligand): EXP from CTD PMID:34713381; ISO from CTD PMID:34713381
- Fto (FTO alpha-ketoglutarate dependent dioxygenase): ISO PMID:35462195
- Grk2 (G protein-coupled receptor kinase 2): ISO from CTD PMID:39914624
- Hbegf (heparin-binding EGF-like growth factor): ISO from CTD PMID:29305325
- Il1b (interleukin 1 beta): ISO from CTD PMID:32068018
- Kcnn2 (potassium intermediate/small conductance calcium-activated channel, subfamily N, member 2): ISO from CTD PMID:32909839
- Mettl14 (methyltransferase 14, N6-adenosine-methyltransferase subunit): ISO from CTD PMID:34648132
- Mir143 (microRNA 143): ameliorates, IMP PMID:32170053
- Mir208a (microRNA 208a): ISO from CTD PMID:26454886
- Mlycd (malonyl-CoA decarboxylase): ISO PMID:30644033
- Nos2 (nitric oxide synthase 2, inducible): IEP PMID:10871338
- Nos3 (nitric oxide synthase 3, endothelial cell): treatment, ISO PMID:26345518
- Nppb (natriuretic peptide type B): ISO from CTD PMID:29959987
- Nrg1 (neuregulin 1): ISO from CTD PMID:29305325
- Prkaa2 (protein kinase, AMP-activated, alpha 2 catalytic subunit): ISO PMID:30644033
- Rac1 (Rac family small GTPase 1): ISO from CTD PMID:28710503
- Rarg (retinoic acid receptor, gamma): ISO from CTD PMID:26237429
- Rnf10 (ring finger protein 10): ISO from CTD PMID:36740146
- Sirt6 (sirtuin 6): ISO from CTD PMID:34713381
- Tlr2 (toll-like receptor 2): ISO from CTD PMID:29959987
- Tnf (tumor necrosis factor): ISO from CTD PMID:29959987
- Trp53 (transformation related protein 53): EXP from CTD PMID:30009776; ISO from CTD PMID:30009776

Further genes annotated to more specific terms (4):
- Ercc2 (excision repair cross-complementing rodent repair deficiency, complementation group 2)
- Capn2 (calpain 2)
- Abcb1a (ATP-binding cassette, sub-family B member 1A)
- Acvr2b (activin receptor IIB)
